pigment biosynthetic process
Drosophila melanogaster, Gene Ontology annotations

The chemical reactions and pathways resulting in the formation of a pigment, any general or particular coloring matter in living organisms, e.g. melanin.

Identifier: GO:0046148
Synonyms: pigment anabolism; pigment biosynthesis; pigment formation; pigment synthesis
Parent terms: is a pigment metabolic process
Child terms with annotated genes: eye pigment biosynthetic process (27); pteridine biosynthetic process (3); heme biosynthetic process (14); ocellus pigment biosynthetic process (3); melanin biosynthetic process (6)
Aspect: biological process
Evidence codes: IEA electronic annotation

Genes annotated directly (1):
- Pu (Punch): involved in, IEA

Further genes annotated to more specific terms (47):
- Alas (Aminolevulinate synthase)
- alpha-Man-IIa (alpha-Mannosidase class II a)
- alpha-Man-IIb (alpha-Mannosidase class II b)
- cd (cardinal)
- CG3803 (uncharacterized protein)
- CG5532 (uncharacterized protein)
- cl (clot)
- cn (cinnabar)
- Cnx99A (Calnexin 99A)
- Coprox (Coproporphyrinogen oxidase)
- Cox10 (Cytochrome c oxidase assembly factor 10)
- DhpD (Dihydropterin deaminase)
- EMC3 (ER membrane protein complex subunit 3)
- fdl (fused lobes)
- FeCH (Ferrochelatase)
- fh (frataxin)
- g (garnet)
- Hexo1 (Hexosaminidase 1)
- HisT (Histamine transporter)
- Hmbs (Hydroxymethylbilane synthase)
- Hn (Henna)
- lovit (loss of visual transmission)
- ninaA (neither inactivation nor afterpotential A)
- ninaB (neither inactivation nor afterpotential B)
- ninaD (neither inactivation nor afterpotential D)
- or (orange)
- p (pink)
- PAPLA1 (Phosphatidic Acid Phospholipase A1)
- Pbgs (Porphobilinogen synthase)
- pinta (prolonged depolarization afterpotential (PDA) is not apparent)
- Ppox (Protoporphyrinogen oxidase)
- pr (purple)
- rb (ruby)
- rdhB (retinol dehydrogenase B)
- roh (reduction of Rh1)
- santa-maria (scavenger receptor acting in neural tissue and majority of rhodopsin is absent)
- se (sepia)
- Slc45-1 (Solute carrier family 45 member 1)
- stw (straw)
- Urod (Uroporphyrinogen decarboxylase)
- Uros1 (Uroporphyrinogen III synthase 1)
- Uros2 (Uroporphyrinogen III synthase 2)
- v (vermilion)
- Xport-A (exit protein of rhodopsin and TRP A)
- yellow-f (yellow-f)
- yellow-f2 (yellow-f2)
- yellow-h (yellow-h)
